Organism: Homo sapiens
Source: Harmonizome dataset GO Biological Process Annotations 2023
Set type: biological process
Association: gene-biological process associations from curated gene annotations
Measurement: association by literature curation

Genes (14):
- SCN5A (sodium voltage-gated channel alpha subunit 5)
- CNGB1 (cyclic nucleotide gated channel subunit beta 1)
- KCNH2 (potassium voltage-gated channel subfamily H member 2)
- CAV1 (caveolin 1)
- SCN1B (sodium voltage-gated channel beta subunit 1)
- P2RX4 (purinergic receptor P2X 4)
- P2RX7 (purinergic receptor P2X 7)
- CHRNB2 (cholinergic receptor nicotinic beta 2 subunit)
- SCN3B (sodium voltage-gated channel beta subunit 3)
- ATP5IF1 (ATP synthase inhibitory factor subunit 1)
- BEST2 (bestrophin 2)
- YWHAH (tyrosine 3-monooxygenase/tryptophan 5-monooxygenase activation protein eta)
- CHRNA4 (cholinergic receptor nicotinic alpha 4 subunit)
- ABL1 (ABL proto-oncogene 1, non-receptor tyrosine kinase)

Gene set: membrane depolarization
The process in which membrane potential changes in the depolarizing direction from the resting potential, usually from negative to positive. For example, the initial depolarization during the rising phase of an action potential is in the direction from the negative resting potential towards the positive membrane potential that will be the peak of the action potential. (Gene Ontology, GO_0051899)
Link: http://amigo.geneontology.org/amigo/term/GO_0051899
